GO term: negative regulation of neuron differentiation
Species: Danio rerio
Database: Gene Ontology annotations
Description: Any process that stops, prevents, or reduces the frequency, rate or extent of neuron differentiation.
Identifier: GO:0045665
Synonyms: down regulation of neuron differentiation; down-regulation of neuron differentiation; downregulation of neuron differentiation
Parent terms: is a negative regulation of cell differentiation; is a regulation of neuron differentiation
Regulates: negatively regulates neuron differentiation
Child terms with annotated genes: negative regulation of photoreceptor cell differentiation (2)
Aspect: biological process
Evidence codes: IEA electronic annotation; IMP mutant phenotype; ISS sequence or structural similarity

Genes annotated directly (4):
- asb11 (ankyrin repeat and SOCS box containing 11): involved in, IMP PMID:16893969
- bmp7b (bone morphogenetic protein 7b): involved in, IEA
- her2 (hairy-related 2): acts upstream of or within, IMP PMID:25446033
- rmp64 (ribonuclease MRP subunit p64): involved in, ISS

Further genes annotated to more specific terms (2):
- dlx1a (distal-less homeobox 1a)
- dlx2a (distal-less homeobox 2a)
